Cell type: endovascular extravillous trophoblast, placenta
Species: Homo sapiens
Database: Human Reference Atlas ASCT+B tables
Located in: endometrial blood vessel
Organ: placenta
References: https://doi.org/10.1016/0198-8859(93)90138-Q; https://doi.org/10.1016/j.jim.2003.03.001; https://doi.org/10.1053/plac.2000.0559; https://doi.org/10.1095/biolreprod.106.055244; PMID:8804361

Gene markers (4):
CDH5, HLA-G, KRT7, MCAM
